GO term: transcription factor TFIIK complex
Species: Mus musculus
Database: Gene Ontology annotations
Description: A transcription factor complex that forms part of the holo TFIIH complex. In Saccharomyces/human, TFIIK contains Ccl1p/Cyclin H, Tfb3p/MAT1 and Kin28p/CDK7.
Identifier: GO:0070985
Synonyms: TFIIK complex
Parent terms: is a RNA polymerase II transcription regulator complex; part of transcription factor TFIIH holo complex
Aspect: cellular component
Evidence codes: IBA biological aspect of ancestor; IEA electronic annotation; ISO sequence orthology

Genes annotated directly (3):
- Cdk7 (cyclin dependent kinase 7): part of, IEA; IBA; ISO
- Ccnh (cyclin H): part of, IEA; IBA; ISO
- Mnat1 (menage a trois 1): part of, IEA; ISO
